microRNA set: SIX5
Species: Homo sapiens
Database: miEAA, NPInter mature

microRNAs (13):
- hsa-miR-1182
- hsa-miR-1207-3p
- hsa-miR-185-3p
- hsa-miR-29a-3p
- hsa-miR-29b-2-5p
- hsa-miR-29c-3p
- hsa-miR-3065-3p
- hsa-miR-486-3p
- hsa-miR-542-3p
- hsa-miR-624-3p
- hsa-miR-631
- hsa-miR-637
- hsa-miR-762
